# r7 (gustatory) part of solitary complex

Organism: Mus musculus (genes given as human orthologs)
Source: Harmonizome dataset Allen Brain Atlas Adult Mouse Brain Tissue Gene Expression Profiles
Set type: tissue
Association: gene-tissue associations by differential expression of gene across tissues
Measurement: gene expression by in situ hybridization

High expression (702):
COL13A1, MKKS, CEP164, ITPRIP, SNRPN, ZNF112, TCF19, PUS7, ACP6, TMTC3, RPL17, TRAT1, IDH3B, SERAC1, DSC2, DNAJC5G, ADPRH, IQCH, WFIKKN1, DCAF11, PLAAT5, EEF1A1, DNAJC27, PARG, HYAL2,
MBTPS2, BEND3, ADSS2, ZNF704, LEMD3, DCDC1, CCDC97, YJU2B, CSGALNACT2, JAK3, GAS2L1, IDH3G, PAX4, RIPPLY2, SSBP3, DDX11, RUVBL1, KAT5, SCAPER, SMIM23, ZCRB1, METTL15, LRRC52, SPMAP2, ERICH3,
LTA4H, PHKG2, ARMCX5, PKD2L1, VSIG1, LOC100505478, CIMAP1A, LRRC47, RBM3, CATSPER2, GAN, NSRP1, ZNF142, FGGY, PSMD1, UHMK1, LIPT2, GFRA4, NDUFAF7, BOLA1, DMBX1, TMEM192, MFN2, PDSS2, KLB,
CYP2S1, CDKN2B, ASCC3, UGT1A6, BICD1, NDUFC1, TRAPPC8, PRKAA1, KCTD19, ADH5, GAB1, PDZD7, PAPLN, UCP3, WDR20, TBATA, ZNF106, NODAL, CKAP2L, ZNF846, PDE7A, MISO1, RAB23, PRKDC, APOBR,
TRIQK, BRCC3, RABGAP1, CLEC10A, SNX32, LAMA1, ZNF665, KLF1, ALX1, RABEP1, UBE3C, ABCA13, LRP1B, SNAP23, TAFAZZIN, ALDH5A1, KCP, AARD, SLC22A23, CCDC90B, LIN9, ARHGEF10L, DDT, C8orf74, ATP6V1A,
PGK1, PHB1, MGAT4B, CLCN6, MUL1, MAST4, PDE3B, PKHD1L1, FAN1, TYW3, SUDS3, FBXW2, GALR2, PAFAH1B3, KLC4, OLIG3, GSPT1, TTC38, DCAF8, FAM227A, LINGO4, HSPA4L, DDX1, PIGX, NDUFAF2,
TMEM127, RBPMS2, NSDHL, RAVER1, MECR, ANKRD61, NFATC2IP, SNX27, MOV10L1, SCN9A, RNF6, SAMD15, WDR35, VRTN, DIP2C, OAT, ABCC8, HELQ, SLC35B3, ADAMTSL4, MRPS25, IPMK, PRKAR1B, QNG1, SLC35B1,
EIF2S2, IFNE, NOL7, SUCLA2, FASTK, IPO8, HYPK, LCN6, MRPL11, CISD3, USP49, WDR73, MFSD12, DIS3L, CDC5L, ZNF622, RAB29, PPIP5K2, GAL3ST2, CLPTM1, NDST2, CDC50A, RB1CC1, COG6, ACAD9,
DNAJA2, RPUSD4, OR10Q1, PYROXD2, CCDC38, FBXO11, MAB21L2, MOCOS, ADAMTS10, XIRP1, RHOA, SRP68, PLEKHN1, UBE2Z, NRL, NT5C3B, TADA2B, REM1, ENPP4, DESI2, CLASP1, CUL4B, DMAC2, ANKRD34B, FAM174A,
KCNK9, SYCP2, EVX1, MCTS1, LAMB1, TC2N, GKAP1, FAU, LRRC8C, SNN, SAE1, ONECUT2, SUPT3H, NDUFS1, SPTSSA, IGSF23, KCNH2, ADAMTS17, WDR70, CEP57, TAF1B, HMX1, LIN52, HDHD3, SPOCK2,
AIF1, ANAPC2, ELAVL1, XTBD1, ITGA6, FECH, KBTBD3, IFNG, TTC34, IDS, PPY, PRSS38, KPNB1, RPL28, DHX29, LRPPRC, TRIM66, TANGO6, STX7, ZNF616, ISCA2, BORCS8, PTCRA, TGFB1, ADORA3,
RLIG1, GTF3A, PHF20, GHR, FASTKD3, JAK2, ARHGEF16, PRPF40B, NAA50, ALDH1A3, GGA3, C9orf72, MARS1, TPCN2, PLEKHM2, RANBP3, PTBP2, GARS1, NELFB, MED18, SAMM50, PLBD2, TAS2R38, TERB1, PRXL2B,
TBC1D15, DDX27, SAMD10, FOXI2, KIF5A, EMC10, KIAA0930, INMT, DECR2, SRP54, SRI, SDAD1, PRDM10, CAPZA3, COXFA4, GFRAL, KLHDC9, ETV3, ZNF398, VPS35L, LRRC10, ACLY, VEGFB, MAP2K7, ING1,
OTC, RAB11A, CCDC61, SEC23A, PAX8, PGCKA1, ENY2, TSTD2, OGDH, PCDH9, OR51T1, RNF222, ATRIP, PAX5, PARPBP, COG7, MOB4, CS, RNF212, TMEM139, FAM170A, TOM1L2, AWAT1, MAP4K2, PPP2R1A,
MTHFD2L, GADD45GIP1, BIN3, VCPIP1, PTGR2, STX17, ABHD8, MREG, UBE2D2, BIVM, DYDC2, ARFGEF2, TAS2R46, TYMP, EIF3J, PSMC2, CEP162, UAP1, KLK14, SCFD1, MKNK2, BHMT2, BTRC, XPNPEP2, TMEM43,
CHRM5, ZNF518A, RTRAF, PLEKHS1, ZNF341, PBX1, ENO1, OGDHL, FASTKD2, KIF1A, PPFIBP2, BABAM1, ACAT1, DDRGK1, TARM1, MITF, EIF4EBP3, EXOC6B, RRAGB, C1GALT1C1, GATAD1, SLC16A6, JKAMP, MID1, APOO,
MYH7, KPLCE, RTL5, IFT27, SLC39A9, SMG8, FARSA, NAPB, TMEM61, GREB1L, CD80, GRAMD2B, ZNF827, RTN3, PRDM5, COG5, NRBP1, CEBPG, ADAM9, YPEL4, NOX1, IGF1, GPX2, NAE1, DLST,
TAMM41, TMEM260, SYNJ2BP, HMX3, TP53INP2, SPESP1, LY6G6C, ABHD10, SNRPD3, PIP5KL1, SH3TC1, NOBOX, TMPRSS11F, INO80D, MSGN1, TAS2R42, APCS, MOSPD3, TAF6, AIFM2, NPRL3, B4GALNT2, TMEM165, MYRFL, SLC15A4,
HAUS1, ADAM19, SIN3A, EIF2A, MSANTD4, ST8SIA4, ANKRD13D, NACC1, FOXO4, PPP2R5E, CYTH4, MIP, ZNF274, ABAT, MICB, PANK4, MCM9, ADAMTS6, HDAC3, LSMEM1, SMAP2, DGKQ, TMED5, NDUFB6, PEX11B,
SPINT4, ZFX, PCDHB16, ZNF585A, MORF4L1, RHOT1, PLEKHM1, DHRS1, NXN, RBBP5, ABCB11, TM9SF4, MGAT5, RIDA, MROH1, PRLHR, HOXA2, HOXB3, ATXN7L3, CDA, ATP8B1, KLHL9, CHM, CAPN15, MINDY1,
ATP10B, YTHDF1, KMT2A, ADGRG4, PRPF3, AP1M1, LEPROT, PITPNM3, TLN1, OR10C1, PSMF1, PTDSS1, PTCD2, DET1, SYCP3, ESRRG, SLC24A4, ADD2, IQSEC1, PSAPL1, PRODH2, ZNF251, MPHOSPH8, NUS1, COPS5,
H2AZ2, SLC2A6, PSPN, TSC22D3, TENT5D, DDR1, MRPL10, HYKK, TINAG, GTF2E1, PRORP, AGR2, LMNTD2, NSD2, GEMIN5, FUNDC1, ELAPOR2, COA3, BPIFB1, GLRX3, TMEM169, TSHB, KLHDC10, TRMT112, UGCG,
RBMS3, KIF23, SLC12A6, VSIG10, HERPUD1, PIK3CB, LYRM4, EVA1B, MVB12B, TTN, DOK7, NLRP12, GLT1D1, FANCA, BCLAF3, GGA2, LMX1A, FBXO41, TRIM26, EIF2S3, INSRR, MTREX, NHS, NME4, MICALL2,
UBE2N, FRS3, SCGN, MAST2, SDR16C5, MAD1L1, TAF7L, UGT2A3, TKTL2, SNTG1, PPHLN1, TMF1, DCUN1D4, MB, INSC, SH3BP5L, IGF2R, GPRIN2, CLEC4D, MAD2L1BP, ZNF597, GOLGB1, UROD, GEMIN6, GABRR2,
REL, MMEL1, LRCH2, SACK1B, AUH, DAO, TSPAN17, NDUFA1, FIMP1, RIC3, ASB2, GORASP2, TBC1D9B, PPP2R3C, CIB3, MCM8, MSH6, NEK9, SYT4, UCK1, DRC10, KYAT3, AGO1, PRPF18, ELOC,
METTL26, RNF217, SLC30A5, CLASP2, PSMC6, IL7R, CHCHD7, ASB14, CAPN1, CAPN7, ZNF276, TMC4, C20orf141, DNMT3A, RPRD1B, SCTR, EIF3H, TECR, GALNTL5, FHOD3, ELF4, FMN1, TMEM255B, ANGPTL6, TOR1AIP1,
ELOVL7, TMCO1, SCAP, NCKIPSD, UBE2V2, LRRC34, PDCL3, WDR45, HEXA, MET, ME3, SNX22, CUEDC2, CTNNBIP1, EPG5, MICU3, ZC3HAV1L, EPS15L1, TMEM225, LETM2, ACTL6A, RNF145, EIF2B3, CELSR1, STRA13,
DNAJC25, PHOX2A, PARD6B, ERVFRD-1, ANKEF1, UFC1, KLHDC2, NDUFA7, PLEKHB2, MTMR2, AQP1, MAPK11, ACACA, TRPV1, SLIRP, UBE2L3, CCDC89, MGAM, CCT3, EIF3K, PLCL1, FOXF1, SRP19, NKPD1, H3C8,
B4GALT5, RAD52

Low expression (445):
AREG, RAD51AP1, CDCA3, LECT2, TMEM144, SCN5A, TTC8, F2RL1, TRAF1, NOP16, GPR26, APPBP2, SP110, TLCD4, SSU72, RGMB, BTBD3, DHRS11, PRMT2IP, SSX2IP, HHIPL2, CPT1B, GDF6, REEP3, LRRC40,
POLR1G, MED29, IGSF3, ARHGAP17, PLEKHO2, NUP88, SERPINA1, SIRPB1, EIF3M, POFUT3, LRRC42, PCK2, MTERF4, SNU13, WDR45B, HOXC12, SNX11, PFAS, TBPL1, DHX33, POLE2, E2F1, INPP1, FRMD6, BKGD,
CCDC59, PRSS23, PAN3, AUP1, SPATA2L, CDC42EP1, VMAC, APOC4, PLXNC1, MCOLN2, MFAP2, NABP2, YIPF5, NTMT1, SMTNL1, SLC17A9, MANSC4, DAPK2, FGD6, TRIM47, THAP1, GDPGP1, FAM32A, MICAL2, CXCL17,
ITM2B, CHST6, ZNF608, ZSCAN20, GPR3, ALDH3A2, MORC1, GIMAP6, NNMT, CCDC77, IL24, CDCA5, C3orf70, EBI3, EGR1, C5orf52, HMG20A, ZMYND11, SOBP, HSD17B4, EMP3, SDS, PRDM9, KANSL1, MPIG6B,
ARG1, KRAS, C19orf25, CYRIA, THBD, ALAS1, TRDN, KDM3A, DAB1, C1orf56, GALNT18, TENM4, EMC3, EDARADD, TBC1D10A, CDC42SE1, CA12, SHTN1, PLA2G15, TUBG2, AGPAT1, METAP2, THOC2, EIF4EBP1, TRIB2,
RNF135, KMT5C, ZBTB33, SPATA32, NCAPH, GTF2E2, ANAPC16, BSND, ESM1, INF2, CA4, NR4A1, GRM1, TMBIM6, ARHGEF2, GPR39, FAM89A, LUC7L, ECHDC1, ATXN1, DDX39B, SLC16A13, CPN1, IFRD1, MTG2,
PROZ, GNMT, CHCHD6, PHTF2, DCBLD1, FAM133B, DERL1, RPAP2, LAP3, LYRM2, ARAF, NATD1, PADI6, ATF7IP, RNF180, ARHGEF18, ELMO2, DCTN5, EIF3B, RNF122, ZNF426, CRTAP, SCLY, FNDC7, G6PC2,
RNASEK, BHLHA15, MRPS17, RCC1, PCDHGB3, MGAT1, MPLKIP, KCNK10, PHF23, RSU1, POGK, ETFBKMT, ZNF408, QPCT, OBP2B, FBP2, POLE3, SLC3A1, GCK, FCMR, PSMG3, IDO2, ATP6V0A4, HTRA3, CD40,
TIMMDC1, ITGB7, AHR, OR4B1, INPPL1, DIABLO, GCH1, LIX1, SLC23A1, PRND, LRRC26, MCOLN3, PAX3, ARF6, ADAM12, FGG, COL18A1, TMEM100, OSBPL10, RYBP, CDK7, GPR88, TMEM174, ZNF282, MATN2,
SFSWAP, FBXW4, CTNND1, SYS1, TREML1, PGM2L1, AGBL5, VILL, CHRNB2, ASPN, ZC3H10, CRTC2, MRI1, KCNK5, SNRNP70, CILK1, PUM1, CCR3, VGLL4, SGCE, ERLEC1, ADH7, B4GALT3, UBL7, DOK3,
PIK3R6, ADGRA2, RNF144B, HYAL1, DDAH1, RBM8A, RABEPK, APOF, LRRC32, RPL11, NHEJ1, NUP42, BLK, AVP, FANK1, ELL, PPM1M, OLR1, TOMM6, ZFAND3, DCTN2, SSR3, OR4K2, BROX, REEP2,
TSPYL1, RP1L1, CCDC198, CHST4, CHAC2, GNL1, ERBB2, DHX32, ARHGAP45, MACC1, SLC1A2, PRR23A, S100G, RPL27, IL36A, LMCD1, AIRIM, MAT2A, CHMP7, RRP7A, FIZ1, OR5A1, VMA22, EBP, FAM110A,
AGXT, NSMCE4A, EIF2AK3, USP24, CFAP410, SORCS2, EAF2, RFX7, GYPC, PUM3, RGS1, CCL21, TCP1, TEP1, BHLHA9, EIF4EBP2, ZNF334, C2CD4C, GATD1, CCSAP, CDX1, GLOD5, SYT1, TMEM11, OR1L6,
FBH1, TNNC1, DYNC1LI1, CYP3A5, SESN2, YJU2, MBNL2, KCNK18, LZTS3, TGM4, PLA2G3, FLCN, PKM, LHX2, KMT5B, MOXD1, BAZ1B, KLF15, TRAM1, NXNL1, PDZD11, MPRIP, XRCC4, MAGEH1, LNX2,
ZNF638, TNRC18, STAT5B, SLC16A11, VPS8, B9D2, CERT1, CD47, OLFML3, SERPINA6, CENPH, ADA, USP1, ADAT2, BANP, ETV4, NUMB, HNRNPH1, GGA1, INTS13, WWTR1, CD300E, TSPAN10, HMCN1, RAC1,
VASH1, TNNI3, MPP3, PLA2G10, SQOR, CEP290, PHAF1, IL31RA, TAOK1, TSPAN9, SNX18, RBMX2, EDF1, SLC36A2, NCOA1, CNFN, EXOSC7, CTSA, SLC35F4, MACIR, KRT13, DCAF12, EFCAB6, INTS8, IFNA4,
SERBP1, FANCD2, STRC, SMPD2, SAP130, PDC, PCK1, CTU1, SPTLC1, MAP3K12, UHRF1, GFPT2, CACNG3, KCNMB4, SERINC4, LYPD1, TRIM68, CD7, CALHM2, PTH2R, CSN3, EYA4, LIPG, RHOBTB3, GABRB2,
HTRA4, FXN, CINP, CD68, ADAT1, ENG, CHTF8, TMEM116, TMC8, PRPF6, PGLYRP1, ZC3H12B, NMD3, CENPT, PLCL2, RRH, ACSM3, CNNM4, C16orf46, PPP1R16B
